# protein farnesyltransferase complex

Organism: Caenorhabditis elegans
Source: Gene Ontology annotations
Aspect: cellular component
Evidence codes: IBA biological aspect of ancestor; IEA electronic annotation

A protein complex that possesses protein farnesyltransferase activity.

Genes annotated directly (2):
- fnta-1 (Protein farnesyltransferase/geranylgeranyltransferase type-1 subunit alpha): part of, IBA
- fntb-1 (Protein farnesyltransferase subunit beta): part of, IEA; IBA

Identifier: GO:0005965
Parent terms: is a transferase complex; part of cytoplasm
